LINC00452 (Homo sapiens): relations recorded in curated interaction databases

LINC00452 interacts with ROCK1 (BioGRID) [PMID 33168781].